myoblast fate determination
Bos taurus, Gene Ontology annotations

The cell fate determination process in which a cell becomes capable of differentiating autonomously into a myoblast regardless of its environment; upon determination, the cell fate cannot be reversed. A myoblast is a mononucleate cell type that, by fusion with other myoblasts, gives rise to the myotubes that eventually develop into skeletal muscle fibers.

Identifier: GO:0007518
Parent terms: is a cell fate determination; part of myoblast fate commitment
Aspect: biological process
Evidence codes: ISS sequence or structural similarity

Genes annotated directly (1):
- MYOD1 (myogenic differentiation 1): involved in, ISS; ISS PMID:12486129
